Signature: Lung_Chitale09_103genes
Species: Homo sapiens
Database: GeneSigDB
Description: Supplementary Table 5b. Expression profiles of KRAS
Tissue: Lung
Study organism: Human
Platform: affy_U133A
Source paper: PMID 19525976, SuppTable5b1

Genes (84):
- AC004381.6
- ACSL3 (acyl-CoA synthetase long chain family member 3)
- AURKAIP1 (aurora kinase A interacting protein 1)
- B4GALT7 (beta-1,4-galactosyltransferase 7)
- C1QTNF3 (C1q and TNF related 3)
- CBX6 (chromobox 6)
- CDK11A (cyclin dependent kinase 11A)
- CEP170P1 (centrosomal protein 170 pseudogene 1)
- CHD1 (chromodomain helicase DNA binding protein 1)
- CTAG2 (cancer/testis antigen 2)
- CYTH2 (cytohesin 2)
- DENND4C (DENN domain containing 4C)
- DGCR6L (DiGeorge syndrome critical region gene 6 like)
- DRC11 (dynein regulatory complex subunit 11)
- DUSP4 (dual specificity phosphatase 4)
- DUSP6 (dual specificity phosphatase 6)
- ERI3 (ERI1 exoribonuclease family member 3)
- FAHD2A (fumarylacetoacetate hydrolase domain containing 2A)
- FBXL18 (F-box and leucine rich repeat protein 18)
- FBXO2 (F-box protein 2)
- FBXO42 (F-box protein 42)
- FKBPL (FKBP prolyl isomerase like)
- FOXRED2 (FAD dependent oxidoreductase domain containing 2)
- HMGCL (3-hydroxy-3-methylglutaryl-CoA lyase)
- HMGN2 (high mobility group nucleosomal binding domain 2)
- HMGN2P3 (high mobility group nucleosomal binding domain 2 pseudogene 3)
- IGF2BP3 (insulin like growth factor 2 mRNA binding protein 3)
- INTS1 (integrator complex subunit 1)
- IQCE (IQ motif containing E)
- IRS2 (insulin receptor substrate 2)
- IVNS1ABP (influenza virus NS1A binding protein)
- KIF22 (kinesin family member 22)
- KLF7 (KLF transcription factor 7)
- KRAS (KRas proto-oncogene, GTPase)
- LANCL2 (LanC like glutathione S-transferase 2)
- LDLR (low density lipoprotein receptor)
- MAFF (MAF bZIP transcription factor F)
- MCL1 (MCL1 apoptosis regulator, BCL2 family member)
- MED18 (mediator complex subunit 18)
- MGAT5 (alpha-1,6-mannosylglycoprotein 6-beta-N-acetylglucosaminyltransferase)
- MRM2 (mitochondrial rRNA methyltransferase 2)
- MRPL2 (mitochondrial ribosomal protein L2)
- MTMR11 (myotubularin related protein 11)
- MVK (mevalonate kinase)
- NCAPH2 (non-SMC condensin II complex subunit H2)
- NDUFS6 (NADH:ubiquinone oxidoreductase subunit S6)
- NUDC (nuclear distribution C, dynein complex regulator)
- NXPH4 (neurexophilin 4)
- OGDH (oxoglutarate dehydrogenase)
- PAGR1 (PAXIP1 associated glutamate rich protein 1)
- PARK7 (Parkinsonism associated deglycase)
- PBRM1 (polybromo 1)
- PEX10 (peroxisomal biogenesis factor 10)
- PIK3R2 (phosphoinositide-3-kinase regulatory subunit 2)
- PPCS (phosphopantothenoylcysteine synthetase)
- PPIE (peptidylprolyl isomerase E)
- PPIL2 (peptidylprolyl isomerase like 2)
- PRKCSH (PRKCSH beta subunit of glucosidase II)
- RAB36 (RAB36, member RAS oncogene family)
- RAB5A (RAB5A, member RAS oncogene family)
- RCC1 (regulator of chromosome condensation 1)
- RER1 (retention in endoplasmic reticulum sorting receptor 1)
- RHD (Rh blood group D antigen)
- RHOB (ras homolog family member B)
- RO60 (Ro60, Y RNA binding protein)
- RP3-497J21.1
- RP5-886K2.3
- SIRT1 (sirtuin 1)
- SLC52A1 (solute carrier family 52 member 1)
- SLC6A14 (solute carrier family 6 member 14)
- SMPDL3A (sphingomyelin phosphodiesterase acid like 3A)
- SNORD33 (small nucleolar RNA, C/D box 33)
- SNRPD3 (small nuclear ribonucleoprotein D3 polypeptide)
- STK24 (serine/threonine kinase 24)
- TCIM (transcriptional and immune response regulator)
- TOP1 (DNA topoisomerase I)
- TRAPPC3 (trafficking protein particle complex subunit 3)
- TREX1 (three prime repair exonuclease 1)
- UBE2D4 (ubiquitin conjugating enzyme E2 D4)
- USP2 (ubiquitin specific peptidase 2)
- WASHC4 (WASH complex subunit 4)
- WRAP73 (WD repeat containing, antisense to TP73)
- ZC3H13 (zinc finger CCCH-type containing 13)
- ZNF667 (zinc finger protein 667)
